# 19699293-TableS3

Organism: Homo sapiens
Source: Harmonizome dataset GeneSigDB Published Gene Signatures
Set type: PubMedID
Association: gene-PubMedID associations by PubMedID of publication reporting gene signature
Measurement: association by data aggregation

Genes (82):
AKR7A3, UROS, WDR35, KIAA1549L, NUP210, ARHGEF5, CLSTN2, KIF14, TK1, GNAZ, LHX6, VEGFA, RPL39L, FST, NUSAP1, TCN1, NDC80, CA9, CWH43, BTG3, CDC25B, RERGL, MATN3, SLC16A5, SEC14L2,
HSD17B14, HMGB3, CCDC74B, FGF18, ASPM, CENPN, TMEM45A, BIRC5, MB, SLC37A1, CCNB2, CPZ, ITGBL1, PRAME, MS4A7, PARG, IGFBP5, USP1, INPP5J, STX1A, NPY1R, MGAT4A, OPN3, TGFB3, RAB27B,
TSPYL5, TESMIN, TBC1D9, SND1, ECI2, SCUBE2, INAVA, TCIM, FBP1, LRIG1, PRR5, PTGER3, ALDH3A2, CD109, FAM110B, IFITM1, CTPS1, CTSV, MMP9, TBX3, GSTM3, EBF4, RAB6B, CCNE2, RAD21,
PFKP, XTBD1, AGR2, LAGE3, CELSR1, CALCR, TM4SF1

Study: PMID:19699293
Link: http://genesigdb.org/genesigdb/signaturedetail.jsp?signatureId=19699293-TableS3
